microRNA set: GO0001106 rna polymerase ii transcription corepressor activity
Species: Mus musculus
Database: miEAA, miRWalk GO mature

microRNAs (6):
mmu-miR-136-5p, mmu-miR-181a-5p, mmu-miR-223-3p, mmu-miR-30e-5p, mmu-miR-340-5p, mmu-miR-425-5p
